PMC1483835-1471-2377-6-18-S3.xls-表1-1 Up-Unnamed 2
Homo sapiens, Enrichr library Rummagene signatures

Study: PMC1483835
Set type: gene sets mined from supplementary tables of open-access papers
Resource: https://rummagene.com/

Labelled up (114):
- ADCY1 (adenylate cyclase 1)
- STAT3 (signal transducer and activator of transcription 3)
- TNFSF10 (TNF superfamily member 10)
- CCL18 (C-C motif chemokine ligand 18)
- IL1RN (interleukin 1 receptor antagonist)
- LYN (LYN proto-oncogene, Src family tyrosine kinase)
- TAP1 (transporter 1, ATP binding cassette subfamily B member)
- IFITM2 (interferon induced transmembrane protein 2)
- HSPA1A (heat shock protein family A (Hsp70) member 1A)
- TNFAIP6 (TNF alpha induced protein 6)
- CXCR2 (C-X-C motif chemokine receptor 2)
- JAK3 (Janus kinase 3)
- LMNB1 (lamin B1)
- CASP5 (caspase 5)
- ISG20 (interferon stimulated exonuclease gene 20)
- CCL4L2 (C-C motif chemokine ligand 4 like 2)
- IFITM1 (interferon induced transmembrane protein 1)
- FES (FES proto-oncogene, tyrosine kinase)
- E2F2 (E2F transcription factor 2)
- ELF1 (E74 like ETS transcription factor 1)
- CD163 (CD163 molecule)
- IFITM3 (interferon induced transmembrane protein 3)
- IL1R2 (interleukin 1 receptor type 2)
- ATP10A (ATPase phospholipid transporting 10A (putative))
- TCF4 (transcription factor 4)
- CD40 (CD40 molecule)
- PLA2G4A (phospholipase A2 group IVA)
- HSP90AA1 (heat shock protein 90 alpha family class A member 1)
- IL15 (interleukin 15)
- RIPK2 (receptor interacting serine/threonine kinase 2)
- IRF9 (interferon regulatory factor 9)
- PIM2 (Pim-2 proto-oncogene, serine/threonine kinase)
- BAG1 (BAG cochaperone 1)
- IFIT3 (interferon induced protein with tetratricopeptide repeats 3)
- CYP21A2 (cytochrome P450 family 21 subfamily A member 2)
- CD80 (CD80 molecule)
- POLE2 (DNA polymerase epsilon 2, accessory subunit)
- CCL4L1 (C-C motif chemokine ligand 4 like 1)
- RIPK1 (receptor interacting serine/threonine kinase 1)
- IL12RB2 (interleukin 12 receptor subunit beta 2)
- SPP1 (secreted phosphoprotein 1)
- IRF7 (interferon regulatory factor 7)
- CCL3L3 (C-C motif chemokine ligand 3 like 3)
- CASP4 (caspase 4)
- CCR5 (C-C motif chemokine receptor 5)
- IFI27L1 (interferon alpha inducible protein 27 like 1)
- NOS1 (nitric oxide synthase 1)
- ATF5 (activating transcription factor 5)
- TAF4B (TATA-box binding protein associated factor 4b)
- CCL4 (C-C motif chemokine ligand 4)
- IFIT1B (interferon induced protein with tetratricopeptide repeats 1B)
- STAT2 (signal transducer and activator of transcription 2)
- MNDA (myeloid cell nuclear differentiation antigen)
- JAK2 (Janus kinase 2)
- GSTM2 (glutathione S-transferase mu 2)
- IFNG (interferon gamma)
- IRF2 (interferon regulatory factor 2)
- IRF8 (interferon regulatory factor 8)
- CXCL11 (C-X-C motif chemokine ligand 11)
- CASP1 (caspase 1)
- CXCL10 (C-X-C motif chemokine ligand 10)
- CYP2J2 (cytochrome P450 family 2 subfamily J member 2)
- CASP7 (caspase 7)
- HSP90AA4P (heat shock protein 90 alpha family class A member 4, pseudogene)
- STK3 (serine/threonine kinase 3)
- CSF1 (colony stimulating factor 1)
- PARP4 (poly(ADP-ribose) polymerase family member 4)
- ATF3 (activating transcription factor 3)
- RAB29 (RAB29, member RAS oncogene family)
- HSPA5 (heat shock protein family A (Hsp70) member 5)
- CXCL9 (C-X-C motif chemokine ligand 9)
- TLR3 (toll like receptor 3)
- HSPA1L (heat shock protein family A (Hsp70) member 1 like)
- CYP21A1P (cytochrome P450 family 21 subfamily A member 1, pseudogene)
- CCL3L1 (C-C motif chemokine ligand 3 like 1)
- PYHIN1 (pyrin and HIN domain family member 1)
- SP100 (SP100 nuclear body protein)
- SULT1C2 (sulfotransferase family 1C member 2)
- RBBP6 (RB binding protein 6, ubiquitin ligase)
- GNG5 (G protein subunit gamma 5)
- IL6 (interleukin 6)
- IFI27 (interferon alpha inducible protein 27)
- FASLG (Fas ligand)
- PIM1 (Pim-1 proto-oncogene, serine/threonine kinase)
- IL2RB (interleukin 2 receptor subunit beta)
- GNG5B (G protein subunit gamma 5B)
- TANK (TRAF family member associated NFKB activator)
- HSPA8 (heat shock protein family A (Hsp70) member 8)
- MYD88 (MYD88 innate immune signal transduction adaptor)
- NTRK1 (neurotrophic receptor tyrosine kinase 1)
- CCNA1 (cyclin A1)
- HSPA1B (heat shock protein family A (Hsp70) member 1B)
- STAT1 (signal transducer and activator of transcription 1)
- PALM2AKAP2 (PALM2 and AKAP2 fusion)
- SELL (selectin L)
- TNF (tumor necrosis factor)
- CCL3 (C-C motif chemokine ligand 3)
- MX1 (MX dynamin like GTPase 1)
- CCL8 (C-C motif chemokine ligand 8)
- IL15RA (interleukin 15 receptor subunit alpha)
- CD86 (CD86 molecule)
- IFI27L2 (interferon alpha inducible protein 27 like 2)
- RELA (RELA proto-oncogene, NF-kB subunit)
- IGFBP4 (insulin like growth factor binding protein 4)
- MAP2K6 (mitogen-activated protein kinase kinase 6)
- GZMA (granzyme A)
- TRADD (TNFRSF1A associated via death domain)
- CFLAR (CASP8 and FADD like apoptosis regulator)
- IRF1 (interferon regulatory factor 1)
- FAS (Fas cell surface death receptor)
- IFIT1 (interferon induced protein with tetratricopeptide repeats 1)
- ISG15 (ISG15 ubiquitin like modifier)
- PDGFRL (platelet derived growth factor receptor like)
- MX2 (MX dynamin like GTPase 2)
